Organism: Rattus norvegicus
Source: Rat Genome Database disease ontology annotations
Evidence codes: IEP expression pattern; ISO sequence orthology; ISS sequence or structural similarity

Genes annotated directly (5):
- Abcc2 (ATP binding cassette subfamily C member 2): ISO from OMIM; ISO from ClinVar PMID:10053008; ISO from CTD PMID:16952291; 1 more | susceptibility, ISO PMID:10053008
- Abcc3 (ATP binding cassette subfamily C member 3): IEP PMID:14731123
- Slco1a4 (solute carrier organic anion transporter family, member 1a4): IEP PMID:14731123
- Slco1a1 (solute carrier organic anion transporter family, member 1a1): IEP PMID:14731123
- Rdx (radixin): ISS from MouseDO

Disease: Dubin-Johnson syndrome
A bilirubin metabolic disorder that involves elevated levels of unconjugated bilirubin without elevation of liver alanine transaminase and aspartate transaminase enzymes as a result of the deficient ability of hepatocytes to secrete conjugated bilirubin into the bile.
Identifier: DOID:12308
Synonyms: ABCC2-RELATED CONDITION; ABCC2-RELATED DISORDERS; chronic idiopathic jaundice; chronic idiopathic jaundices; DJS; HBLRDJ
Parent terms: is a neonatal jaundice; is a Hereditary Hyperbilirubinemia
